Set: craniometaphyseal dysplasia
Species: Homo sapiens
Database: Harmonizome dataset DISEASES Text-mining Gene-Disease Association Evidence Scores
Description: An osteosclerosis that has_material_basis_in mutations in the ANKH gene which results_in progressive thickening located_in skull and abnormally shaped ends of long bones in the limbs. (Human Disease Ontology, DOID_0080033)
Set type: disease
Association: gene-disease associations from automated text-mining of biomedical literature
Measurement: association by text-mining

Genes (39):
ANKH, ARSD, SP7, DLL3, ADAM28, BMP1, COL10A1, ACVR1, LOXL2, RUNX2, HDAC4, MSX2, MSX1, ENPP1, IHH, IBSP, PHEX, GHR, KLF4, LRP5, ALPL, HRAS, SRC, FLNA, GNAS,
ATP12A, ATP4A, CA2, SOX2, SEBOX, FGFR3, COL1A2, ADCY2, ALPG, ALPP, GJA1, MMP13, FGF23, TNFRSF11B
